Set: PMC4872454-tp201630x8.xlsx-ASD rLGD FDR-ADNP ADNP
Species: Homo sapiens
Database: Enrichr library Rummagene transcription factors
Study: PMC4872454
Set type: gene sets mined from supplementary tables of open-access papers
Resource: https://rummagene.com/

Genes (48):
ETFB, KDM5B, ANKRD11, CUL3, CHD8, ASH1L, MYT1L, TCF7L2, GIGYF1, MED13L, WAC, RIMS1, NAA15, TRIO, CACNA2D3, KMT2C, SYNGAP1, MYO9B, NR3C2, ARID1B, FOXP1, KDM6B, BCL11A, DYRK1A, SCN2A,
PHF2, POGZ, PTEN, VIL1, ASXL3, GRIN2B, RELN, KMT5B, DSCAM, SETD5, APH1A, NCKAP1, KATNAL2, ANK2, DIP2A, GABRB3, MIB1, TNRC6B, KMT2E, CHD2, WDFY3, TBR1, CTTNBP2
